microRNA set: negative regulation of mesodermal cell fate specification
Species: Homo sapiens
Database: miEAA, miRPathDB GO Biological process mature

microRNAs (1):
hsa-miR-29a-3p
